Organism: Mus musculus
Source: miEAA, GO Annotations indirect mature

microRNAs (11):
mmu-miR-129-5p mmu-miR-590-3p mmu-miR-182-5p mmu-miR-743b-3p mmu-miR-717 mmu-miR-3071-5p mmu-miR-3097-3p mmu-miR-96-5p mmu-miR-15a-5p mmu-miR-743a-3p mmu-miR-5119

microRNA set: RNA splicing, via transesterification reactions (GO:0000375)
